Halocynthia papillosa: curated Gene Ontology annotations
Source: UniProt-GOA
Evidence codes: IDA direct assay

defense response to Gram-negative bacterium (biological process, GO:0050829)
- P86416 (Papillosin): involved in, IDA PMID:19085906
- P86415 (Halocyntin): involved in, IDA PMID:19085906

defense response to Gram-positive bacterium (biological process, GO:0050830)
- P86416: involved in, IDA PMID:19085906
- P86415: involved in, IDA PMID:19085906

hemolysis in another organism (biological process, GO:0044179)
- P86415: involved in, IDA PMID:19085906
